# GRK2 (G protein-coupled receptor kinase 2)

Organism: Homo sapiens
Source: KEA3, Cheng.PPI library
Content: binding partners compiled by Cheng and colleagues

Interacting proteins (48):
- ADRA2A (adrenoceptor alpha 2A)
- ADRB2 (adrenoceptor beta 2)
- AGTR1 (angiotensin II receptor type 1)
- AKAP12 (A-kinase anchoring protein 12)
- ARRB1 (arrestin beta 1)
- BDKRB2 (bradykinin receptor B2)
- CAPN2 (calpain 2)
- CAV1 (caveolin 1)
- CCR4 (C-C motif chemokine receptor 4)
- CCR5 (C-C motif chemokine receptor 5)
- CSNK2B (casein kinase 2 beta)
- EDNRB (endothelin receptor type B)
- EGF (epidermal growth factor)
- EGFR (epidermal growth factor receptor)
- EPHA2 (EPH receptor A2)
- FPR1 (formyl peptide receptor 1)
- FSHR (follicle stimulating hormone receptor)
- GIT1 (GIT ArfGAP 1)
- GIT2 (GIT ArfGAP 2)
- GNA15 (G protein subunit alpha 15)
- GNAQ (G protein subunit alpha q)
- GRM1 (glutamate metabotropic receptor 1)
- HDAC6 (histone deacetylase 6)
- MAPK3 (mitogen-activated protein kinase 3)
- MC4R (melanocortin 4 receptor)
- MDM2 (MDM2 proto-oncogene)
- NCS1 (neuronal calcium sensor 1)
- OPRD1 (opioid receptor delta 1)
- PDC (phosducin)
- PDCL (phosducin like)
- PDE6G (phosphodiesterase 6G)
- PDGFRB (platelet derived growth factor receptor beta)
- PEBP1 (phosphatidylethanolamine binding protein 1)
- PIK3CG (phosphatidylinositol-4,5-bisphosphate 3-kinase catalytic subunit gamma)
- PRKACA (protein kinase cAMP-activated catalytic subunit alpha)
- PRKCA (protein kinase C alpha)
- PRKCB (protein kinase C beta)
- PRKCD (protein kinase C delta)
- PRKCG (protein kinase C gamma)
- PTCH1 (patched 1)
- RASGRF1 (Ras protein specific guanine nucleotide releasing factor 1)
- RCVRN (recoverin)
- RHO (rhodopsin)
- RPLP2 (ribosomal protein lateral stalk subunit P2)
- SALL1 (spalt like transcription factor 1)
- SNCA (synuclein alpha)
- SRC (SRC proto-oncogene, non-receptor tyrosine kinase)
- TPM2 (tropomyosin 2)
